Organism: Homo sapiens
Source: Harmonizome dataset HMDB Metabolites of Enzymes
Set type: metabolite
Association: protein-metabolite associations by manual literature curation
Measurement: association by literature curation

Genes (34):
LIPC, PNLIP, CPT1B, APOE, CPT2, MTTP, LIPF, LIPE, PNLIPRP2, APOA1, APOB, DGAT1, CD36, APOA5, APOC3, MOGAT3, LIPG, PNPLA4, CEL, CES1, LPL, LIPA, PNPLA3, CPT1A, MGLL,
PLB1, CETP, PNLIPRP1, APOA4, P4HB, MOGAT1, MOGAT2, DGAT2, SLC27A1

Gene set: TG(22:5(4Z,7Z,10Z,13Z,16Z)/20:5(5Z,8Z,11Z,14Z,17Z)/o-18:0)
Link: http://www.hmdb.ca/metabolites/HMDB55124
